Organism: Rattus norvegicus
Source: Gene Ontology annotations
Aspect: biological process
Evidence codes: IEP expression pattern

Genes annotated directly (6):
- Mfn2 (mitofusin 2): involved in, IEP PMID:28483572
- Gcg (glucagon): involved in, IEP PMID:2182011
- Nos3 (nitric oxide synthase 3): involved in, IEP PMID:28966130
- Dhodh (dihydroorotate dehydrogenase): involved in, IEP PMID:6167833
- Ada (adenosine deaminase): involved in, IEP PMID:22623885
- Entpd1 (ectonucleoside triphosphate diphosphohydrolase 1): involved in, IEP PMID:12615083

Further genes annotated to more specific terms (4):
Castor1, Reg3b, Castor2, Slc7a5

GO term: response to L-arginine
Any process that results in a change in state or activity of a cell or an organism (in terms of movement, secretion, enzyme production, gene expression, etc.) as a result of a L-arginine stimulus.
Identifier: GO:1903576
Parent terms: is a response to amino acid; is a response to nitrogen compound; is a response to oxygen-containing compound
Child terms with annotated genes: cellular response to L-arginine (4)
